Organism: Homo sapiens
Source: Harmonizome dataset COSMIC Cell Line Gene CNV Profiles
Set type: cell line
Association: gene-cell line associations by copy number variation of gene across cell lines
Measurement: copy number variation by microarray

High copy number (29):
SENP2, TMEM41A, IGF2BP2-AS1, LIPH, IGF2BP2, EHHADH, EHHADH-AS1, MAP3K13, C3orf70, VPS8, MCCC1, LAMP3, ATP11B, DCUN1D1, FLJ46066, LINC00578, FXR1, ZMAT3, TTC14, CCDC39, DNAJC19, KCNMB2, PIK3CA, NAALADL2-AS3, MIR4789,
NAALADL2, TBL1XR1, SOX2, SOX2-OT

Low copy number (14):
- RDH12 (retinol dehydrogenase 12)
- RAD51B (RAD51 paralog B)
- ZFYVE26 (zinc finger FYVE-type containing 26)
- LRBA (LPS responsive beige-like anchor protein)
- UGT2B28 (UDP glucuronosyltransferase family 2 member B28)
- KCNIP4 (potassium voltage-gated channel interacting protein 4)
- LRP1B (LDL receptor related protein 1B)
- OR52N5 (olfactory receptor family 52 subfamily N member 5)
- PDE4D (phosphodiesterase 4D)
- DMD (dystrophin)
- CFHR3 (complement factor H related 3)
- CFHR1 (complement factor H related 1)
- OR52N1 (olfactory receptor family 52 subfamily N member 1)
- BTNL3 (butyrophilin like 3)

Gene list: LB771-HNC
